Organism: Xenopus laevis
Source: Gene Ontology annotations
Aspect: cellular component
Evidence codes: ISS sequence or structural similarity

Genes annotated directly (1):
- rnmt.L (RNA (guanine-7-) methyltransferase L homeolog): part of, ISS

GO term: mRNA cap methyltransferase RNMT:RAMAC complex
A protein complex that consists of RNA guanine-7 methyltransferase (RNMT) and RNA guanine-7 methyltransferase activating subunit (RAMAC) and is involved in mRNA cap methylation.
Identifier: GO:0160130
Parent terms: is a methyltransferase complex
